pseudouridine synthesis
Sus scrofa, Gene Ontology annotations

The intramolecular conversion of uridine to pseudouridine within an RNA molecule.

Identifier: GO:0001522
Synonyms: pseudouridylation
Parent terms: is a RNA modification
Child terms with annotated genes: rRNA pseudouridine synthesis (10); tRNA pseudouridine synthesis (9); snRNA pseudouridine synthesis (4); mRNA pseudouridine synthesis (10)
Aspect: biological process
Evidence codes: IBA biological aspect of ancestor; IEA electronic annotation

Genes annotated directly (2):
- PUS7 (pseudouridine synthase 7): involved in, IEA; IBA
- PUS7L (pseudouridine synthase 7 like): involved in, IEA; IBA

Genes annotated directly: involved in, IEA (14):
- DKC1 (dyskerin pseudouridine synthase 1)
- GAR1 (GAR1 ribonucleoprotein)
- NAF1 (nuclear assembly factor 1 ribonucleoprotein)
- NOP10 (NOP10 ribonucleoprotein)
- PUS1 (pseudouridine synthase 1)
- PUS10 (pseudouridine synthase 10)
- PUS3 (pseudouridine synthase 3)
- PUSL1 (pseudouridine synthase like 1)
- RPUSD1 (RNA pseudouridine synthase domain containing 1)
- RPUSD2 (RNA pseudouridine synthase domain containing 2)
- RPUSD3 (RNA pseudouridine synthase D3)
- RPUSD4 (RNA pseudouridine synthase D4)
- TRUB1 (TruB pseudouridine synthase family member 1)
- TRUB2 (TruB pseudouridine synthase family member 2)

Further genes annotated to more specific terms (3):
A0A287B0N5, NHP2, TSR3
